Organism: Sus scrofa
Source: Gene Ontology annotations
Aspect: biological process
Evidence codes: IBA biological aspect of ancestor; IEA electronic annotation; ISS sequence or structural similarity

Genes annotated directly (6):
- NR0B1 (nuclear receptor subfamily 0 group B member 1): involved in, IEA; ISS
- KIT (KIT proto-oncogene, receptor tyrosine kinase): involved in, IEA
- NANOG (Nanog homeobox): involved in, IEA
- WT1 (WT1 transcription factor): involved in, ISS
- AMH (anti-Mullerian hormone): involved in, IEA; IBA
- IRX5 (iroquois homeobox 5): involved in, IEA

Further genes annotated to more specific terms (74):
A0A287AE08, A0A287AJR1, A0A287BNZ6, A0A4X1THN6, A0A5G2QTR7, A0A5G2RK49, A0A8W4FPD2, ACE, ADAM18, ADAM20, ADAM21, ADAM29, ADAM30, ADAM32, ADAM3A, AR, BMPR1B, C1H18orf63, CCDC182, CYP19A1, CYP19A2, DMRT1, DNAAF11, EIF2B2, EIF2B5,
F1RJL7, F1S4A3, FGF9, FOXL2, FSHB, FSHR, GATA1, GATA3, GATA4, GATA6, GJA1, HMGB2, HYAL3, I3L6Z4, ING2, INHBA, KITLG, LHB, LHCGR, LOC100049687, LOC110256875, LOC110258345, LOC403333, LRP2, MAMLD1,
NKX3-1, NPPC, NPR2, NR2F2, NR5A1, NRIP1, NUP107, QSOX2, RARA, REN, SIX4, SLIT2, SLIT3, SOD1, SOX9, SRD5A1, SRD5A2, STAT5A, STAT5B, TFAP2C, TNFAIP6, WNT2B, WNT5A, ZNF830

GO term: gonad development
The process whose specific outcome is the progression of the gonad over time, from its formation to the mature structure. The gonad is an animal organ that produces gametes; in some species it also produces hormones.
Identifier: GO:0008406
Synonyms: gonadogenesis
Parent terms: is a animal organ development; is a reproductive structure development; part of development of primary sexual characteristics
Child terms with annotated genes: gonadal mesoderm development (1); male gonad development (53); female gonad development (30)
